triacylglycerol degradation
Homo sapiens, Harmonizome dataset HumanCyc Pathways

Link: http://humancyc.org/HUMAN/NEW-IMAGE?type=PATHWAY&object=LIPAS-PWY
Set type: pathway
Association: protein-pathway associations from curated pathways
Measurement: association by literature curation

Genes (13):
- ABHD12 (abhydrolase domain containing 12, lysophospholipase)
- ABHD6 (abhydrolase domain containing 6, acylglycerol lipase)
- LIPC (lipase C, hepatic type)
- LIPE (lipase E, hormone sensitive type)
- LIPF (lipase F, gastric type)
- LIPG (lipase G, endothelial type)
- MGLL (monoglyceride lipase)
- PNLIP (pancreatic lipase)
- PNLIPRP2 (pancreatic lipase related protein 2 (gene/pseudogene))
- PNLIPRP3 (pancreatic lipase related protein 3)
- PNPLA2 (patatin like domain 2, triacylglycerol lipase)
- PNPLA3 (patatin like domain 3, 1-acylglycerol-3-phosphate O-acyltransferase)
- PNPLA4 (patatin like domain 4, phospholipase and triacylglycerol lipase)
